Transcription factor: ERG (ETS transcription factor ERG)
Species: Homo sapiens
Database: ChEA3, GTEx co-expression library
Content: the 300 genes whose expression follows the factor's most closely across GTEx samples

Co-expressed genes (300):
TINAGL1, NPR1, FGD5, MYH9, LRRC32, MMRN2, C1QTNF5, ESAM, GRK5, CD93, RBMS3, COL4A1, ROBO4, HAPLN3, CMKLR1, GARRE1, MYCT1, COL4A2, PLS3, COL4A2-AS1, GJA4, ECSCR, STING1, CHSY1, NEDD9,
CHSY3, PICALM, TCF7L1, AOC3, ADGRL4, TEK, CDH5, TIE1, LHFPL6, ITGB5, TMEM204, ARHGEF15, PCDHB7, IGFBP7, ECM2, CAV2, KANK3, PEAR1, PLXND1, PDGFRB, PTGIR, SPRY4, FBLN5, TMEM255B, VWF,
CALHM5, CD151, CLEC14A, EBF1, APOL3, FADS3, ADAMTS10, RBMS2, MFGE8, PXDC1, FBLIM1, ADCY4, PTPRG, PLSCR4, CYYR1, PTPRB, MEDAG, DIPK2B, SCARF2, AQP1, CPNE8, BMPR2, GNG11, NOX4, ADGRF5,
TGFBR2, LTBP2, FMOD, SNX9, DLC1, RIPOR1, KCTD10, CYB5R3, ARHGAP29, PTPN12, RSU1, SERPING1, BMP6, PKD2, EFEMP1, PLEKHG2, NOTCH3, ZNF385D, TBXA2R, LDLRAD2, GIMAP8, AEBP1, C1orf54, FAM241A, FMO2,
ENG, S1PR1, CAVIN1, SELP, REM1, CALHM2, LDB2, EOGT, PML, C1QTNF1, COL18A1, COL4A2-AS2, NOTCH4, WTIP, BGN, KCNK15, PLXDC2, EPS8, COL14A1, MOCS1, POGLUT3, HID1-AS1, TM4SF1, TNS2, SH3RF3,
ETS1, CASP12, EGFL7, LEPROT, LINC02398, ITGA10, HSPA12B, CRIM1, MYLIP, FOXC1, MFAP4, RAP1B, HMCN1, PCDHB12, THSD7B, SOD3, PRKG1, FZD4, TBX2-AS1, ATL3, PRDM6, CLIC4, PLEKHG1, DLL4, HAUS7,
BCL6B, C1QTNF2, LINC02202, TIMP3, SWAP70, PCAT19, CLEC1A, SLC12A4, STOM, BNIP2, SESTD1, MSN, UTRN, PTGIS, FAM110D, CALCRL, SUSD5, ASPN, CCDC50, MAP7D3, RAMP2, SLIT3, CDH13, ZNF366, TBX2,
HRCT1, STK38L, SMAD7, USHBP1, ARHGEF17, SYDE1, SLC25A34-AS1, RASIP1, FGF13-AS1, ITGA11, ANGPT2, RRAS, GINM1, PLPP1, GIMAP5, CD34, FRZB, MCAM, STARD8, RGS3, EPAS1, ANO6, RBMS1, SHE, CRTAP,
FCHSD2, OLFML2B, OGN, SPRY1, C11orf96, ANTXR1, PTPRM, SOX17, VCAN, PALM2AKAP2, MLST8, PCDHB9, OMD, PCDHB11, LMCD1, CLIC2, SLC27A3, TMEM109, CASC18, SMOC2, ITGA8, PRXL2C, EHD2, NTF3, EXT1,
ACKR3, ROCK2, SCARF1, MEOX1, ELK3, KLF7, RAMP3, FILIP1L, CPXM2, NAV1, FOXC2, SHROOM4, RHOJ, UVRAG, AOC4P, BTNL9, SPAAR, EMCN, PCDHB8, ACKR1, MBNL1, CAVIN3, DOCK6, TMTC1, GIMAP7,
PDGFB, IL3RA, FAM124B, LRRFIP1, EVA1C, HIPK3, GLIS2, HDAC7, ADRA2C, CSPG4, MRAP2, RIMKLB, ACTN4, NRP1, SEMA3G, PCDH12, CD300LG, RHOC, COL8A2, LTBP1, GPR4, ACOT9, OSMR, JAK2, ARHGAP31,
MGP, CLDN5, CLCN3, PAFAH1B3, LIMS1, KCTD12, JAG1, PRKAA1, MYO1D, UBA2, LRRC8C, ESYT2, ITGA9, CD36, EBF3, SNAI1, LATS2, ANO2, TCF4, YAP1, NBEAL1, CCDC3, APOLD1, LINC01537, LBH
